Lung V2 (HLCA)-ann Level 3-Fibroblasts
Homo sapiens, Enrichr library Azimuth 2023

Set type: marker genes of a cell type
Resource: https://azimuth.hubmapconsortium.org/

Genes (9):
- COL1A2 (collagen type I alpha 2 chain)
- DCN (decorin)
- C1S (complement C1s)
- SPARC (secreted protein acidic and cysteine rich)
- CALD1 (caldesmon 1)
- IGFBP7 (insulin like growth factor binding protein 7)
- COL6A1 (collagen type VI alpha 1 chain)
- MGP (matrix Gla protein)
- LUM (lumican)
